Familial apolipoprotein C-II deficiency ORPHA:309020
Homo sapiens, Enrichr library Orphanet Augmented 2021

Set type: genes associated with a disease
Resource: http://www.orphadata.org/

Genes (101):
ABCG5 ABCG8 ACSM5 AFM AGXT AGXT2 AHSG ALB ALDOB AMBP APCS APOA1 APOA2 APOA4 APOA5 APOB APOC1 APOC1P1 APOC2 APOC3 APOE APOH ASGR2 C2 C3P1
C8A C8B C8G CCL15 CCND2P1 CFHR2 CFHR5 CPB2 CPN1 CREB3L3 CRP CYP3A4 DAO DPYS ENPP7 F11 F13B F2 F9 FABP1 FCAMR FETUB FGA FGB FGG
FGL1 GC HAO1 HAO2 HPR ITIH1 ITIH2 ITIH3 KNG1 MBL2 MLXIPL MST1 MT1G MTND4P20 NR0B2 NR1H3 NR1H4 NR1I2 OIT3 ORM1 OTC PAH PLA2G12B PRAP1 PROC
PRODH2 RBP4 SAA4 SDS SERPINA11 SERPINA4 SERPINA7 SERPINC1 SERPINF2 SLC17A1 SLC17A2 SLC22A7 SLC25A47 SLC28A1 SLC2A2 SLCO2B1 SMLR1 SULT2A1 TM4SF5 TMEM82 TREM2 UGT1A4 UGT2B10 UGT2B27P UGT2B4
UROC1
